bacterial infectious disease
Homo sapiens, Alliance of Genome Resources disease annotations

A disease by infectious agent that results in infection, has material basis in Bacteria.

Identifier: DOID:104
Synonyms: bacterial infection; bacterial infections
Parent terms: is a Bacterial Infections and Mycoses
Child terms with annotated genes: bacterial sepsis (2); primary bacterial infectious disease (150); commensal bacterial infectious disease (52); opportunistic bacterial infectious disease (11); infective endocarditis (1); urinary tract infection (13); pelvic inflammatory disease (9); osteomyelitis (9); dental caries (6); bacterial vaginosis (1); bacterial gastritis (6); periodontitis (77); rheumatic myocarditis (4); Spirochaetales Infections (17); Central Nervous System Bacterial Infections (37); Gram-Positive Bacterial Infections (153); Bacterial Skin Diseases (11); Sexually Transmitted Diseases (119); Bacterial Eye Infections (6); Bacterial Lung Diseases (40); Gram-Negative Bacterial Infections (52)
Evidence codes: IAGP association of genotype and phenotype; IDA direct assay; IEA electronic annotation; IEP expression pattern; IGI genetic interaction; IMP mutant phenotype

Associated genes (229):
- MYH7: marker via orthology, IEA based on Myh7 (Rno)
- EGFR: marker, IEP PMID:25051417
- TBXAS1: implicated via orthology, IEA based on Tbxas1 (Rno)
- F5: marker via orthology, IEA based on F5 (Rno)
- LPCAT1: marker via orthology, IEA based on Lpcat1 (Rno)
- SLC22A2: implicated via orthology, IEA based on Slc22a2 (Rno)
- MIR222: marker, IEP PMID:29227536
- CPB2 (carboxypeptidase B2): marker via orthology, IEA based on Cpb2 (Rno)
- MAPK14 (mitogen-activated protein kinase 14): marker via orthology, IEA based on Mapk14 (Rno)
- IFNGR1: implicated, IAGP
- HSF1: implicated via orthology, IEA based on Hsf1 (Rno)
- ADIPOR2: marker via orthology, IEA based on Adipor2 (Rno)
- HMOX1: marker, IEP PMID:16100019 | marker via orthology, IEA based on Hmox1 (Rno)
- MME: implicated via orthology, IEA based on Mme (Rno)
- IL1A: marker via orthology, IEA based on Il1a (Rno)
- FUT2: implicated, IAGP PMID:27503233
- MT1H: marker via orthology, IEA based on Mt2 (Rno)
- AICDA (activation induced cytidine deaminase): marker, IEP PMID:23591766
- GCLC: implicated, IAGP PMID:24593045
- CFH: implicated, IDA PMID:22104107
- IL17A: marker, IEP PMID:21062445 | implicated, IAGP PMID:20437253
- ADIPOQ: marker via orthology, IEA based on Adipoq (Rno)
- DOCK8: implicated, IAGP PMID:25724123
- MT1X: marker via orthology, IEA based on Mt2 (Rno)
- CISH: implicated, IAGP
- IL4: implicated, IAGP PMID:18422436
- CYP2C19: implicated, IAGP PMID:15691303; IAGP PMID:9867757
- CASP9: marker via orthology, IEA based on Casp9 (Rno)
- ADAMTS1 (ADAM metallopeptidase with thrombospondin type 1 motif 1): marker via orthology, IEA based on Adamts1 (Rno)
- REN (renin): marker via orthology, IEA based on Ren (Rno)
- F8: marker via orthology, IEA based on F8 (Rno)
- ACE: implicated, IAGP PMID:28746216 | marker via orthology, IEA based on Ace (Rno)
- PROC: implicated, IDA PMID:18205901; IDA PMID:23170801
- MUC2: marker via orthology, IEA based on Muc2 (Rno)
- SPARC: marker via orthology, IEA based on Sparc (Rno)
- PLA2G7: marker via orthology, IEA based on Pla2g7 (Rno)
- MIR155: marker, IEP PMID:29250766
- PCSK6 (proprotein convertase subtilisin/kexin type 6): implicated via orthology, IEA based on kpc-1 (Cel)
- IL10: marker via orthology, IEA based on Il10 (Rno) | marker, IEP PMID:22668804
- IRAK3: marker, IEP PMID:17982103
- ACHE: implicated, IDA PMID:17657467
- ADRA2A: marker via orthology, IEA based on Adra2a (Rno)
- TIRAP: implicated, IAGP
- CCL17: marker, IEP PMID:16387607
- SLC11A1: implicated, IGI PMID:28756021
- PTGER3: marker via orthology, IEA based on Ptger3 (Rno)
- ACTC1: marker via orthology, IEA based on Actc1 (Rno)
- EDN1: marker via orthology, IEA based on Edn1 (Rno)
- ATF2: marker via orthology, IEA based on Atf2 (Rno)
- STAT5B: implicated via orthology, IEA based on Stat5b (Rno)
- CSF3: marker via orthology, IEA based on Csf3 (Rno) | implicated, IDA PMID:9514298
- MT3: marker via orthology, IEA based on Mt3 (Rno)
- FGF7: implicated, IDA PMID:11076810
- CCND2: marker, IEP PMID:11552926; IEP PMID:12133540
- BIRC3: implicated, IAGP PMID:11398794 | marker, IEP PMID:27282269
- MX1 (MX dynamin like GTPase 1): marker, IEP PMID:28077283
- F3: implicated via orthology, IEA based on F3 (Rno) | implicated, IMP PMID:20858853
- CX3CL1: marker via orthology, IEA based on Cx3cl1 (Rno)
- TUSC3: implicated via orthology, IEA based on ZK686.3 (Cel)
- PTGIS: implicated via orthology, IEA based on Ptgis (Rno)
- IL2: marker, IEP PMID:21574159
- CRP: marker via orthology, IEA based on Crp (Rno) | marker, IEP PMID:23937512; IEP PMID:18443549 | implicated, IDA PMID:22864910
- MT1F: marker via orthology, IEA based on Mt2 (Rno)
- SLC7A5: marker via orthology, IEA based on Slc7a5 (Rno)
- MMP3: marker via orthology, IEA based on Mmp3 (Rno)
- ATM: marker, IEP PMID:29128564
- PF4: marker via orthology, IEA based on Pf4 (Rno)
- EGF: marker, IEP PMID:25051417
- BCL2: marker via orthology, IEA based on Bcl2 (Rno)
- CDHR3: implicated, IAGP PMID:39389125
- XRN1: implicated, IAGP PMID:24847357
- DUOX2: marker, IEP PMID:27048452
- CBS: marker via orthology, IEA based on Cbs (Rno)
- VCAM1: marker via orthology, IEA based on Vcam1 (Rno)
- CCL5: marker via orthology, IEA based on Ccl5 (Rno)
- CS: marker via orthology, IEA based on Cs (Rno)
- FGA: implicated via orthology, IEA based on Fga (Rno)
- ABCC8: marker via orthology, IEA based on Abcc8 (Rno)
- NPY: implicated via orthology, IEA based on Npy (Rno)
- REL: implicated via orthology, IEA based on Dif (Dme)
- MC4R: marker via orthology, IEA based on Mc4r (Rno)
- ASL: marker via orthology, IEA based on Asl (Rno)
- MT2A: marker via orthology, IEA based on Mt2 (Rno)
- CASP3: marker via orthology, IEA based on Casp3 (Rno)
- SLC9A3: implicated, IGI PMID:29635781
- FURIN: implicated via orthology, IEA based on kpc-1 (Cel)
- NFE2L2: marker via orthology, IEA based on Nfe2l2 (Rno)
- FCGR2A: implicated, IAGP PMID:15367919; IAGP PMID:21317643
- ERBB2: marker, IEP PMID:25051417
- PTAFR: implicated via orthology, IEA based on Ptafr (Rno)
- CXCR1: implicated, IDA PMID:18059279
- LTB4R: marker, IEP PMID:18571838
- HAMP: marker, IEP PMID:21757452
- HMGCR: implicated, IMP PMID:11565076
- AKT1 (AKT serine/threonine kinase 1): marker via orthology, IEA based on Akt1 (Rno)
- IL13: implicated, IDA PMID:10674721 | marker, IEP PMID:16387607
- GFER: marker via orthology, IEA based on Gfer (Rno)
- DEFB1: implicated, IAGP PMID:17960157
- TNF: implicated, IDA PMID:7923933 | marker via orthology, IEA based on Tnf (Rno)
- AGTR2: marker via orthology, IEA based on Agtr2 (Rno)
- PCK2: marker via orthology, IEA based on Pck2 (Rno)
- CEBPB (CCAAT enhancer binding protein beta): marker via orthology, IEA based on Cebpb (Rno)
- EP300 (EP300 lysine acetyltransferase): marker via orthology, IEA based on Ep300 (Rno)
- PTGER4: marker via orthology, IEA based on Ptger4 (Rno)
- ALDOA: marker via orthology, IEA based on Aldoa (Rno)
- ITGA2B: implicated via orthology, IEA based on Itga2b (Rno)
- APOA1: implicated via orthology, IEA based on Apoa1 (Rno) | implicated, IDA PMID:18593575
- ABCB11 (ATP binding cassette subfamily B member 11): marker via orthology, IEA based on Abcb11 (Rno)
- FAS: marker via orthology, IEA based on Fas (Rno)
- HSPD1: marker via orthology, IEA based on Hspd1 (Rno)
- RELA: implicated via orthology, IEA based on Dif (Dme)
- ITGB3: implicated via orthology, IEA based on Itgb3 (Rno)
- GHR: marker via orthology, IEA based on Ghr (Rno)
- MAGT1: implicated via orthology, IEA based on ZK686.3 (Cel)
- CD14: marker via orthology, IEA based on Cd14 (Rno)
- PTGER1: marker via orthology, IEA based on Ptger1 (Rno)
- IGFBP3: marker via orthology, IEA based on Igfbp3 (Rno)
- IL1B: implicated, IDA PMID:7486912; IDA PMID:7923933 | marker via orthology, IEA based on Il1b (Rno)
- TLR2: marker, IEP PMID:12610323 | implicated via orthology, IEA based on Tlr2 (Rno)
- GCH1: marker via orthology, IEA based on Gch1 (Rno)
- PPARG: marker via orthology, IEA based on Pparg (Rno)
- AMER1: implicated, IAGP PMID:30062471
- PTGER2: marker via orthology, IEA based on Ptger2 (Rno)
- IL33: marker, IEP PMID:31320834; IEP PMID:31491552
- PCSK5: implicated via orthology, IEA based on kpc-1 (Cel)
- TLR4: implicated via orthology, IEA based on Tlr4 (Rno) | implicated, IAGP PMID:18180796
- MYH6: marker via orthology, IEA based on Myh6 (Rno)
- IGFALS: marker via orthology, IEA based on Igfals (Rno)
- GAB1: implicated, IAGP PMID:17211494
- MANF: implicated via orthology, IEA based on manf-1 (Cel)
- MAPK8 (mitogen-activated protein kinase 8): marker via orthology, IEA based on Mapk8 (Rno) | marker, IEP PMID:17643099
- HLA-DRB1: implicated, IAGP PMID:16987934; IAGP PMID:16011982; IAGP PMID:15833172
- PTGS2 (prostaglandin-endoperoxide synthase 2): marker via orthology, IEA based on Ptgs2 (Rno)
- LTF: implicated, IDA PMID:10030017
- BCHE: implicated, IDA PMID:17657467
- PCSK4: implicated via orthology, IEA based on kpc-1 (Cel)
- IL21: marker, IEP PMID:17442980
- VWF: marker via orthology, IEA based on Vwf (Rno)
- SLC6A4: implicated, IAGP PMID:24720453
- HMGB1: marker via orthology, IEA based on Hmgb1 (Rno)
- GPT: marker via orthology, IEA based on Gpt (Rno)
- IGFBP1: marker via orthology, IEA based on Igfbp1 (Rno)
- CFTR: implicated, IGI PMID:28756021; IGI PMID:29635781
- NOS3 (nitric oxide synthase 3): marker via orthology, IEA based on Nos3 (Rno)
- TBXA2R: implicated via orthology, IEA based on Tbxa2r (Rno)
- CASP1: implicated via orthology, IEA based on Casp1 (Rno)
- NR3C1: implicated via orthology, IEA based on Nr3c1 (Rno)
- LBP (lipopolysaccharide binding protein): marker, IEP PMID:15145636; IEP PMID:17259880 | implicated, IMP PMID:8593028 | marker via orthology, IEA based on Lbp (Rno)
- MTHFR: implicated, IAGP PMID:20957490; IAGP PMID:23183616
- GSTP1: implicated, IAGP PMID:18976645
- CCL2: marker via orthology, IEA based on Ccl2 (Rno) | marker, IEP PMID:22584776
- TREM1: marker, IEP PMID:15585833
- SOCS3: marker via orthology, IEA based on Socs3 (Rno)
- SLC6A14: implicated, IGI PMID:28756021; IGI PMID:29635781
- SERPINC1: marker via orthology, IEA based on Serpinc1 (Rno) | implicated, IDA PMID:16457847; IDA PMID:2679067
- THBD: implicated, IDA PMID:19487933 | marker via orthology, IEA based on Thbd (Rno)
- FOXP3: marker via orthology, IEA based on Foxp3 (Rno)
- IL32: implicated, IMP PMID:24743568
- TIMP3: marker via orthology, IEA based on Timp3 (Rno)
- MUC6 (mucin 6, oligomeric mucus/gel-forming (gene/pseudogene)): marker, IEP PMID:15280409
- SLPI: marker via orthology, IEA based on Slpi (Rno)
- MT1E: marker via orthology, IEA based on Mt2 (Rno)
- IGFBP5: marker via orthology, IEA based on Igfbp5 (Rno)
- CD40: marker, IEP PMID:19202131
- ABO: implicated, IAGP PMID:22464692
- LCN2 (lipocalin 2): marker, IEP PMID:19727808
- BAX: marker via orthology, IEA based on Bax (Rno)
- SDC4: implicated via orthology, IEA based on Sdc4 (Rno)
- TFPI: implicated, IDA PMID:17537762
- IL1RN: marker via orthology, IEA based on Il1rn (Rno) | marker, IEP PMID:8327288 | implicated, IDA PMID:8855299
- RELB: implicated via orthology, IEA based on Dif (Dme)
- MT1L: marker via orthology, IEA based on Mt2 (Rno)
- CARD16 (caspase recruitment domain family member 16): implicated via orthology, IEA based on Casp1 (Rno)
- NOD2: implicated, IAGP PMID:24086711
- DRD5: implicated via orthology, IEA based on dop-1 (Cel)
- PLAT: implicated, IDA PMID:9091588
- HLA-DQA1 (major histocompatibility complex, class II, DQ alpha 1): implicated, IAGP PMID:11860411; IAGP PMID:10228112
- MT1A: marker via orthology, IEA based on Mt2 (Rno)
- CDNF (cerebral dopamine neurotrophic factor): implicated via orthology, IEA based on manf-1 (Cel)
- C3: marker via orthology, IEA based on C3 (Rno)
- APOE (apolipoprotein E): implicated, IDA PMID:9153287
- FGF2: implicated, IDA PMID:26617350
- SLC35A2: implicated via orthology, IEA based on srf-3 (Cel)
- PTEN: marker, IEP PMID:26376616
- PF4V1: marker via orthology, IEA based on Pf4 (Rno)
- PTPN11: implicated, IAGP PMID:19589142
- SERPINE1: marker via orthology, IEA based on Serpine1 (Rno)
- CYBB: marker, IEP PMID:27048452
- SLC38A5: marker via orthology, IEA based on Slc38a5 (Rno)
- SFTPB: implicated, IDA PMID:20007532
- EPO: implicated, IDA PMID:23214195
- SLC26A9: implicated, IGI PMID:28756021; IGI PMID:29635781
- PCSK2: marker via orthology, IEA based on Pcsk2 (Rno)
- ABCB1: implicated, IAGP PMID:22001987 | marker via orthology, IEA based on Abcb1a (Rno), Abcb1b (Rno)
- DRD1: implicated via orthology, IEA based on dop-1 (Cel)
- TFF2: marker, IEP PMID:15280409
- GSR (glutathione-disulfide reductase): marker via orthology, IEA based on Gsr (Rno)
- APOB: marker via orthology, IEA based on Apob (Rno)
- SLC22A1: implicated via orthology, IEA based on Slc22a1 (Rno)
- IGF1: marker via orthology, IEA based on Igf1 (Rno)
- F7: marker via orthology, IEA based on F7 (Rno)
- IL27: marker, IEP PMID:29140433
- SERPINF1: marker, IEP PMID:12386642
- SLC18A3 (solute carrier family 18 member A3): marker via orthology, IEA based on Slc18a3 (Rno)
- PLAUR: marker, IEP PMID:21332843
- IFNG: marker via orthology, IEA based on Ifng (Rno)
- MBL2: implicated, IAGP PMID:16953214; IAGP PMID:24453114 | marker, IEP PMID:20068595
- SERPING1: implicated, IDA PMID:18652771
- PCSK1 (proprotein convertase subtilisin/kexin type 1): marker via orthology, IEA based on Pcsk1 (Rno)
- CYSLTR1: marker, IEP PMID:18571838
- MT1B (metallothionein 1B): marker via orthology, IEA based on Mt2 (Rno)
- PCK1: marker via orthology, IEA based on Pck1 (Rno)
- PTX3: implicated, IAGP PMID:20927127
- IL6: marker via orthology, IEA based on Il6 (Rno)
- F12: marker via orthology, IEA based on F12 (Rno)
- LTC4S: marker via orthology, IEA based on Ltc4s (Rno)
- NOS2: marker via orthology, IEA based on Nos2 (Rno)
- ASS1: marker via orthology, IEA based on Ass1 (Rno)
- ICAM1: marker via orthology, IEA based on Icam1 (Rno)
- CD1D (CD1d molecule): marker, IEP PMID:26119195
- PDCD1: marker, IEP PMID:21562113
- HLA-DQB1 (major histocompatibility complex, class II, DQ beta 1): implicated, IAGP PMID:16011982; IAGP PMID:16987934; IAGP PMID:15833172
- C5AR1: marker via orthology, IEA based on C5ar1 (Rno)
- ACVR1B: marker, IEP PMID:32066878
- IL24 (interleukin 24): marker, IEP PMID:19399182
- F2: marker, IEP PMID:7615203; IEP PMID:9863491; IEP PMID:10604885; 1 more | implicated via orthology, IEA based on F2 (Rno)
- ABCC2: marker via orthology, IEA based on Abcc2 (Rno)
- MIF: marker via orthology, IEA based on Mif (Rno)
- SLC38A3 (solute carrier family 38 member 3): marker via orthology, IEA based on Slc38a3 (Rno)

Shown not to apply (3):
- ABCB1 : not implicated, IAGP PMID:27611887
- CYP2C19 : not implicated, IAGP PMID:27706745
- DEFB1 : not implicated, IAGP PMID:15820309; IAGP PMID:20193032

Further genes annotated to more specific terms (283):
CCL7, INHBA, CTLA4, CYSLTR2, GSTM1, ESR1, TLR6, ZEB1, CXCR4, GNRH1, ADRB1, ACTA2, IL1R1, NFKB1, DHH, AKIRIN2, MIR375, GAPDH, GSTT1, AGER, DDIT3, SNAI1, CCL20, PSTPIP2, C1R,
SMARCC1, ALB, MC2R, LCK, AKIRIN1, CYP1A1, NES, POSTN, FCGR3A, CCR2, CCL4, MT-ND1, MMP2, GSN, KLRK1, IFNL4, APP, MMP1, HLA-B, DSC1, CCKBR, FCGR1A, IL6R, TLR1, ITIH4,
FMOD, GRK2, STING1, CDK5, BTNL2, MMP9, SELL, SMO, GLI3, CX3CR1, GALC, FLG, HLA-DRA, NPPC, CD40LG, RORA, EPHB2, IL22, DUOX1, PPARA, MKI67, CASP6, ADA2, CAMP, PDE4A,
CYP2J2, CR2, GBP5, CAT, IL3, SMARCA4, IDO1, EREG, VDR, ADM, IL4R, KIR2DS4, MIR494, CD4, C1S, THPO, VIP, TLR9, TNC, SERPINA1, CCL11, NAMPT, GGT1, S100B, SMARCC2,
PTPN6, PTPN22, GLI2, GC, ENO2, HP, CD274, NCR1, CFB, LTA, OPRM1, MIR30A, FN1, TNFRSF1A, PRKN, ALOX5, SFTPA2, DEFB4A, MPO, SFTPC, MIR146A, NFKB2, MARCO, ZEB2, GBE1,
SELE, MIR143, CD8A, IFNA6, SHH, SELP, IRAK4, LGALS9C, APH1B, ISG15, IL19, NCR3, CLDN1, PRF1, A2M, COL3A1, ADRB2, JAK2, NTRK2, IL17F, IL5, ADAM17, DAB2IP, IL18, TLR3,
MFN1, CXCL12, CD68, NFKBIA, CCL22, CXCR2, BDNF, ABCE1, LGALS3, ADA, ANTXR2, CXCL3, CCL1, IFNA17, HSPA1B, MYD88, IHH, TNFRSF11B, BCOR, LGALS9, PDCD1LG2, SOCS1, TLR8, CCL3, CXCL8,
PSENEN, HAVCR2, CD46, PLA2G2A, RAC2, ARHGAP44, PARP1, SPP1, CYP27B1, CLEC4M, NEFM, CXCL2, MMP13, CHI3L1, CCR5, STAT4, NGF, PECAM1, MET, KIR3DL1, STAT1, CCL4L2, NTRK1, CD163, PTGDR2,
LGALS9B, CXCL10, CD86, NAT2, OTULIN, IRAK1, SPPL2A, IGF2, IL1R2, ERCC2, PSEN1, HLA-C, KCNK1, CYP2B6, CCR3, GLI1, ELANE, SMARCA2, NRG1, CXCL1, IL33R, LPIN2, STAT6, CCL3L1, SFTPD,
HLA-A, CASP7, IL21R, CHIT1, RORC, DSG1, NCSTN, KMT2E, CD36, TAP1, IL15, BRINP3, JUN, CXCL9, DUSP14, LEPR, MICA, SFTPA1, IL12B, NEFL, IRF1, ATF3, ITGB2, TGFB1, HLA-DPB1,
RIPK3, CIITA, SP110, CD209, TNFRSF18, GZMA, KIR2DL1, IL23R, IKBKG, IRGM, PDPN, IL12RB1, TBX21, LEF1, TAP2, IFNGR2, TREM2, KIR3DS1, BPI, PPIA, BACE1, BST2, TLR5, TLR7, TWIST1,
IFNA1, TNFRSF1B, CTSC, ADRB3, COMT, COL1A1, TLR10, FPR2
